CL-40
Homo sapiens, Harmonizome dataset COSMIC Cell Line Gene CNV Profiles

cell line derived from large_intestine (Cancer Cell Line Encyclopedia)

Set type: cell line
Association: gene-cell line associations by copy number variation of gene across cell lines
Measurement: copy number variation by microarray

Low copy number (3):
OR52N5, FFAR3, OR52N1
